GO term: thiocyanate metabolic process
Species: Mus musculus
Database: Gene Ontology annotations
Description: The chemical reactions and pathways involving thiocyanate, the anion of thiocyanic acid, a toxic cyanide derivative commonly formed as a by-product in the production of gas for fuel, coke, and substances for chemical industries.
Identifier: GO:0018969
Synonyms: thiocyanate metabolism; thiocyanic acid metabolic process; thiocyanic acid metabolism
Parent terms: is a sulfur compound metabolic process
Aspect: biological process
Evidence codes: IEA electronic annotation

Genes annotated directly (3):
- Epx (eosinophil peroxidase): involved in, IEA
- Lpo (lactoperoxidase): involved in, IEA
- Mpo (myeloperoxidase): involved in, IEA
